Organism: Candida dubliniensis CD36
Source: Gene Ontology annotations
Aspect: biological process
Evidence codes: IEA electronic annotation

Genes annotated directly (1):
- PET9 (ADP/ATP carrier protein): acts upstream of or within, IEA

GO term: mitochondrial ATP transmembrane transport
The process in which ATP is transported across a mitochondrial membrane, into or out of the mitochondrion.
Identifier: GO:1990544
Parent terms: is a ATP transport; is a purine-containing compound transmembrane transport; is a nucleotide transmembrane transport
